Gene set: optic fissure
Species: Danio rerio
Database: FishEnrichr library Phenotype GeneRIF Predicted zscore
Set type: genes predicted for the term from their co-expression with genes already linked to it

Genes (82):
abcc6a, ackr3b, ajuba, alcamb, amotl2a, arf1, bmp2a, boc, cav1, cavin1b, ccdc80, ccn2a, cdh2, cdkn1ca, cdon, col10a1a, col11a2, col18a1a, col9a1b, creb3l2, cyp26b1, dla, dld, dlx3b, dusp6,
egf, entpd5a, ephb4b, fgfr2, fgfr3, foxa2, frem1b, fzd2, fzd7a, fzd7b, fzd8a, gli2a, gpc4, hes1, hoxd4a, id1, igf2bp1, ihhb, jam3b, kremen1, krt8, lamb1a, lfng, mespbb, mgp,
myo1b, net1, nog1, nog2, notch3, nr2f1a, nrarpa, pard6gb, pcdh18b, plod1a, ptch2, rasl11b, sdc2, sec31a, sema3d, serpinh1b, shha, shhb, slit3, smad1, smo, sox9a, sparc, sulf1, tbxta,
tfap2a, vclb, wls, wnt5b, yap1, ybx1, znf503
